Gene list: negative regulation of protein polymerization
Species: Homo sapiens
Database: Harmonizome dataset GO Biological Process Annotations 2025
Description: Any process that stops, prevents, or reduces the frequency, rate or extent of the process of creating protein polymers. (Gene Ontology, GO_0032272)
Link: http://amigo.geneontology.org/amigo/term/GO:0032272
Set type: biological process
Association: gene-biological process associations from curated gene annotations
Measurement: association by literature curation

Genes (29):
ARFGEF1, CDH5, CLIP3, CYRIB, DYRK1A, EML2, HIP1R, INPP5J, KANK1, KANK3, KANK4, MAPRE1, METAP2, MYADM, PFN1, PFN2, PRKCD, SLIT2, SNCA, SSH1, SSH2, SSH3, STMN1, STMN2, TBCD,
TMSB4X, TUBB4A, TWF1, TWF2
